GO2000378 negative regulation of reactive oxygen species metabolic process
Rattus norvegicus, miEAA, miRWalk GO mature

microRNAs (1):
rno-miR-34a-5p
